Transcription factor: MTERF3 (mitochondrial transcription termination factor 3)
Species: Homo sapiens
Database: ChEA3, ARCHS4 co-expression library
Content: the 300 genes whose expression follows the factor's most closely across public RNA-seq samples

Co-expressed genes (300):
H2AZ1, RAN, PRDX3, DCAF13, PSMA3, PSMA2, MAD2L1, EEF1E1, MRPL39, BZW1, SNRPE, NAE1, GMNN, SSBP1, SRP9, PDCD5, LDHB, CCT8, CDC123, SUMO1, SSB, MRPL13, EXOSC3, BRIX1, PSMA4,
NDUFAB1, SNRPC, HPF1, DPY30, TOMM5, UBE2N, SKP1, FKBP3, MINK1, ANAPC13, CACYBP, NME1, PCNA, LSM5, OSTC, NDUFB6, BCCIP, CCT6A, PSMB5, MRPL15, SUMO2, TXNDC17, AK6, HMGB1, GTF3C6,
CIC, PSMD14, GINS2, EIF3M, NPM1, EIF2S1, PAK1IP1, ILF2, ENY2, SNRPG, OIP5, ATXN7L3, MRPL3, MRPL18, UBE2V2, MMADHC, NOP16, CNBP, CENPU, COPS8, POMP, HSPE1-MOB4, MRPL32, PAICS, VRK1,
GTF2A2, HSPE1, HAT1, GNB1, SBF1, GLO1, PSMA5, MORF4L1, PSMB1, WDTC1, DNM2, TAF9, CKS1B, HELLS, DPM1, HAUS1, UBE2T, TLE5, EXOSC8, SNRPF, TMEM14B, TLN1, PTGES3, PARK7, ZC3H7B,
PSMA6, PPA2, TIMM10, PRDX4, ACTL6A, TIPIN, GCSH, CYCS, GGCT, GLRX3, TAOK2, PSMA1, NUP37, VBP1, GPN3, PPP1R9B, PRPF40A, EIF4E, DNAJC5, SPTAN1, NIP7, RPF2, ZWINT, CCT5, ASF1A,
PFDN4, LRR1, PBX2, LENG8, DSCC1, CHEK1, ADD1, CDC42BPB, LSM12, SRSF3, CSE1L, HDAC2, SNRNP40, TCP1, PAIP1, CDK7, PITPNM1, HMGN3, SLC25A5, PWP1, TIMM23, ATP5PB, MRPL50, EXOSC7, TIMM17A,
TIMCC, ABRACL, SKA3, MIS18A, PSMD12, MRPS18C, MRPL47, NUCB1, DNAJB2, LSM3, SNRPD1, TMEM259, NUDT15, MRPS28, CHD3, GNG5, NAA15, SF3B6, SKI, PARPBP, ZBTB4, MRPL51, RSL1D1, CCT2, BOLA3,
NDUFB3, TNRC18, MLECP1, MND1, NDUFAF4, FBRS, FARSB, MAP7D1, MRPL22, BCAS2, ZSWIM8, MAPK8IP3, CCNB1, FANCL, MYH9, METTL5, UCHL3, MRPL42, GNAI2, NDUFV2, VDAC2, SNRPD2, BTF3L4P2, CENPN, SAAL1,
SRRM2, SNRPA1, LRP10, HDDC2, LYPLA1, NUDCD1, ECHDC1, PPP1R12C, ZFAND3, ATN1, NIFK, TPI1, NUP35, SNRPD3, DNAJC19, ATP5PO, NHP2, CDKN3, RRP15, INPPL1, SRP19, MPRIP, MPHOSPH10, CHMP4B, CENPK,
PSMG1, SUB1, PRRC2B, IQSEC1, CALM2, RIOK2, NDUFB9, LASP1, ORC5, IDH1, ARHGAP35, SPCS2, PRDX1, CLSTN1, ATP5F1C, TRMT112, ABR, MRPL36, ARHGEF11, GGH, UPF1, TRMT10C, DYNLL2, VDAC3, NDUFV2P1,
NUDT5, PLXNB2, MSH2, ZBTB7B, NCOR2, BTBD2, MLLT6, MYO9B, FAM168A, SUN2, ADH5, PIP5K1C, SRP14, SF3A3, THYN1, KMT2D, POLR2K, RPA3, POLR2H, G3BP1, NFE2L1, GLMN, APP, ABHD17A, MPHOSPH6,
SLIRP, CCDC138, TXNDC9, ABCE1, SUV39H2, BARD1, SUPT6H, CIAO2A, THOC3, COA4, HSPD1, PRKACA, ARHGEF2, PUM3, MRPS9, MRPS10, GAK, CALM3, MAK16, PACS1, ALG6, BAG6, ACIN1, MRPS24, EHBP1L1
